# GO0002087 regulation of respiratory gaseous exchange by neurological system process

Organism: Mus musculus
Source: miEAA, miRWalk GO mature

microRNAs (18):
mmu-miR-324-3p, mmu-miR-181a-5p, mmu-miR-136-5p, mmu-mir-132, mmu-miR-223-3p, mmu-miR-30e-5p, mmu-miR-9-5p, mmu-miR-541-5p, mmu-miR-425-5p, mmu-miR-132-3p, mmu-miR-362-5p, mmu-miR-7b-5p, mmu-miR-26a-5p, mmu-miR-124-3p, mmu-miR-340-5p, mmu-miR-24-3p, mmu-miR-297a-5p, mmu-miR-149-5p
